NONMMUG010041
Mus musculus, miEAA, NPInter mature

microRNAs (4):
mmu-miR-141-3p, mmu-miR-3064-5p, mmu-miR-6361, mmu-miR-200a-3p
